Organism: Canis lupus familiaris
Source: Gene Ontology annotations
Aspect: molecular function
Evidence codes: IBA biological aspect of ancestor; IEA electronic annotation; ISS sequence or structural similarity

Genes annotated directly (1):
- CCND1 (cyclin D1): enables, ISS

Genes annotated directly: enables, IEA (78):
A0A8I3MNH1 A0A8I3NCT1 AJUBA ANKRD1 BEND6 C1D C1QBP CCAR1 CDYL2 CEBPG CHD4 CITED2 CNOT7 CREBBP CTBP1 CTBP2 DAXX DDIT3 DDX54 DNMT3B DRAP1 FOXH1 FOXP3 GMNN GPS2
HDAC1 HDAC3 HDAC4 HIF1AN HMGB1 HR HSBP1 HSBP1L1 JAZF1 KDM1A LMCD1 LOC119868738 MAD2L2 MAP3K10 MED1 MIER1 MIER2 MIER3 NIPBL NOC2L NPAT PA2G4 PARP15 PARP9 PBXIP1
PHB1 PHF24 PRDM8 PRKN RBBP8 RCOR2 RUNX1T1 RUVBL2 SDR16C5 SETD5 SFMBT1 SFMBT2 SMAD7 SMYD1 SP100 SPEN TBL1X TBX6 TCF4 TLE5 TRIB3 TRIM28 URI1 YAP1 YEATS2
ZMYND11 ZNF451 ZNF653

Genes annotated directly: enables, IBA; IEA (48):
- TOB2 (transducer of ERBB2, 2)
- PARP14 (poly(ADP-ribose) polymerase family member 14)
- IRF2BP2 (interferon regulatory factor 2 binding protein 2)
- SIRT6 (sirtuin 6)
- TLE1
- TLE4
- BCL3
- RCOR3
- EID1 (EP300 interacting inhibitor of differentiation 1)
- BCOR
- MTA1 (metastasis associated 1)
- LIMD1 (LIM domain containing 1)
- CASP8AP2 (caspase 8 associated protein 2)
- N4BP2L2 (NEDD4 binding protein 2 like 2)
- ZFPM1 (zinc finger protein, FOG family member 1)
- RCOR1
- DMAP1 (DNA methyltransferase 1 associated protein 1)
- RERE (arginine-glutamic acid dipeptide repeats)
- MIDEAS (mitotic deacetylase associated SANT domain protein)
- LOC119868783 (BCL-6 corepressor-like)
- BASP1 (brain abundant membrane attached signal protein 1)
- ATN1 (atrophin 1)
- WTIP (WT1 interacting protein)
- SIRT1 (sirtuin 1)
- MYBBP1A (MYB binding protein 1a)
- TRERF1 (transcriptional regulating factor 1)
- NCOR1
- ZNF541 (zinc finger protein 541)
- IRF2BP1 (interferon regulatory factor 2 binding protein 1)
- ZNF366 (zinc finger protein 366)
- HIPK2 (homeodomain interacting protein kinase 2)
- LOC612523 (EP300-interacting inhibitor of differentiation 2)
- NR0B2 (nuclear receptor subfamily 0 group B member 2)
- ZMYND8 (zinc finger MYND-type containing 8)
- MTA2 (metastasis associated 1 family member 2)
- TLE3
- FHL2 (four and a half LIM domains 2)
- TOB1 (transducer of ERBB2, 1)
- NCOR2
- BCORL1
- TLE2
- ZFPM2 (zinc finger protein, FOG family member 2)
- SAP30 (Sin3A associated protein 30)
- CDYL (chromodomain Y like)
- TLE7 (TLE family member 7)
- DNAJB1 (DnaJ heat shock protein family (Hsp40) member B1)
- A0A8I3Q0G1
- WWTR1

Genes annotated directly: enables, IBA (9):
CABIN1 ID1 ID2 ID3 ID4 KCTD1 KCTD15 SAP30L VHL

Genes annotated directly: enables, IEA; IBA (12):
SIN3B TBL1XR1 SIN3A UXT A0A8I3N806 SCAI CBFA2T3 CBFA2T2 CIRSR PHF12 SAP18 A0A8I3NNK5

GO term: transcription corepressor activity
A transcription coregulator activity that represses or decreases the transcription of specific gene sets via binding to a DNA-binding transcription factor at a specific genomic locus, either on its own or as part of a complex. Corepressors often act by altering chromatin structure and modifications. For example, one class of transcription corepressors modifies chromatin structure through covalent modification of histones. A second class remodels the conformation of chromatin in an ATP-dependent fashion. A third class modulates interactions of DNA-bound DNA-binding transcription factors with other transcription coregulators.
Identifier: GO:0003714
Synonyms: transcription co-repressor activity
Parent terms: is a transcription coregulator activity
